cellular response to interleukin-11
Canis lupus familiaris, Gene Ontology annotations

Any process that results in a change in state or activity of a cell (in terms of movement, secretion, enzyme production, gene expression, etc.) as a result of an interleukin-11 stimulus.

Identifier: GO:0071348
Synonyms: cellular response to IL-11
Parent terms: is a response to interleukin-11; is a cellular response to cytokine stimulus
Aspect: biological process
Evidence codes: IEA electronic annotation

Genes annotated directly (1):
- SBNO2 (strawberry notch homolog 2): involved in, IEA
